# Breast_Marella09_11genes_GenesInvolvedBreastCancer

Organism: Homo sapiens
Source: GeneSigDB
Tissue: Breast
Study organism: Human
Platform: Agilent_HumanGenome
Source paper: PMID 19584277, Table11

Table 1. Highly up-regulated and down-regulated genes in MCF10CA1a involved in breast cancer

Genes (11):
- BDKRB2 (bradykinin receptor B2)
- S100A14 (S100 calcium binding protein A14)
- DCN (decorin)
- ALDH1A3 (aldehyde dehydrogenase 1 family member A3)
- FBN1 (fibrillin 1)
- AOX1 (aldehyde oxidase 1)
- CDH1 (cadherin 1)
- SELENOP (selenoprotein P)
- IL1B (interleukin 1 beta)
- ANGPT1 (angiopoietin 1)
- PTGER2 (prostaglandin E receptor 2)
